right lung lobar bronchus mesenchyme
Mus musculus, Alliance of Genome Resources curated wild-type expression

Identifier: EMAPA:17665
Parent terms: is a right lung mesenchyme; is a lobar bronchus mesenchyme; part of right lung lobar bronchus
Aspect: anatomical structure

Genes expressed here (1):
- Tgfb1i1 (transforming growth factor beta 1 induced transcript 1): (TS20, RNA in situ) PMID:11437454
